# phospholipase C-activating adrenergic receptor signaling pathway

Organism: Homo sapiens
Source: Gene Ontology annotations
Aspect: biological process
Evidence codes: IDA direct assay; ISS sequence or structural similarity

A phospholipase C-activating receptor G protein-coupled receptor signaling pathway initiated by ligand binding to an adrenergic receptor on the surface of a target cell, and ending with the regulation of a downstream cellular process, e.g. transcription.

Genes annotated directly (2):
- ADRA1A (adrenoceptor alpha 1A): involved in, ISS (part of positive regulation of vasoconstriction; part of positive regulation of cardiac muscle contraction)
- ADRA2A (adrenoceptor alpha 2A): involved in, IDA PMID:10948191

Identifier: GO:0071882
Parent terms: is a phospholipase C-activating G protein-coupled receptor signaling pathway; is a adrenergic receptor signaling pathway
